# GOBP_NEGATIVE_REGULATION_OF_B_CELL_ACTIVATION

Organism: Homo sapiens
Source: MSigDB 2026.2.Hs, GO biological process

negative regulation of B cell activation

Members (24):
- ATM (ATM serine/threonine kinase)
- BANK1 (B cell scaffold protein with ankyrin repeats 1)
- BTK (Bruton tyrosine kinase)
- CD300A (CD300a molecule)
- CDKN2A (cyclin dependent kinase inhibitor 2A)
- CR1 (complement C3b/C4b receptor 1 (Knops blood group))
- CTLA4 (cytotoxic T-lymphocyte associated protein 4)
- FCGR2B (Fc gamma receptor IIb)
- FOXJ1 (forkhead box J1)
- ID2 (inhibitor of DNA binding 2)
- IL10 (interleukin 10)
- INHA (inhibin subunit alpha)
- INHBA (inhibin subunit beta A)
- LAPTM5 (lysosomal protein transmembrane 5)
- MIR185 (microRNA 185)
- MNDA (myeloid cell nuclear differentiation antigen)
- PARP3 (poly(ADP-ribose) polymerase family member 3)
- RC3H1 (ring finger and CCCH-type domains 1)
- SAMSN1 (SAM domain, SH3 domain and nuclear localization signals 1)
- SFRP1 (secreted frizzled related protein 1)
- TNFAIP3 (TNF alpha induced protein 3)
- TNFRSF13B (TNF receptor superfamily member 13B)
- TNFRSF21 (TNF receptor superfamily member 21)
- TYROBP (transmembrane immune signaling adaptor TYROBP)

Exact source: GO:0050869
